# negative regulation of thermomorphogenesis

Organism: Arabidopsis thaliana
Source: Gene Ontology annotations
Aspect: biological process
Evidence codes: IMP mutant phenotype

Any process that stops, prevents or reduces the frequency, rate or extent of thermomorphogenesis.

Genes annotated directly (1):
- WRKY14 (WRKY DNA-binding protein 14): involved in, IMP PMID:36155833

Identifier: GO:0140921
Parent terms: is a negative regulation of post-embryonic development; is a negative regulation of response to stimulus; is a regulation of thermomorphogenesis
Regulates: negatively regulates thermomorphogenesis
